# pancreatic A cell development

Organism: Gallus gallus
Source: Gene Ontology annotations
Aspect: biological process
Evidence codes: IEA electronic annotation

The process whose specific outcome is the progression of a pancreatic A cell over time, from its formation to the mature structure. A pancreatic A cell is a cell in the pancreas that secretes glucagon.

Genes annotated directly (1):
- PAX6 (paired box 6): involved in, IEA

Identifier: GO:0003322
Synonyms: pancreatic alpha cell development
Parent terms: is a epithelial cell development; part of pancreatic A cell differentiation
